Gene set: PMC3401231-pone.0041003.s006.xls-MOLT4 Flag-Tax-1 down-Gene Symbol
Species: Homo sapiens
Database: Enrichr library Rummagene signatures
Study: PMC3401231
Set type: gene sets mined from supplementary tables of open-access papers
Resource: https://rummagene.com/

Labelled down (15):
MBD6, ID1, LATS2, PCSK5, ARHGEF26, TOX2, RASGRP2, TRPC3, CDK5R1, TTC9, CLEC4A, ABCA1, RUBCNL, PTPRD, GPC2
